Organism: Homo sapiens
Source: Harmonizome dataset HMDB Metabolites of Enzymes
Set type: metabolite
Association: protein-metabolite associations by manual literature curation
Measurement: association by literature curation

Genes (1):
KCNK3

Gene set: Doxapram
A member of the class of pyrrolidin-2-ones that is N-ethylpyrrolidin-2-one in which both of the hydrogens at the 3 position (adjacent to the carbonyl group) are substituted by phenyl groups, and one of the hydrogens at the 4 position is substituted by a 2-(morpholin-4-yl)ethyl group. A central and respiratory stimulant with a brief duration of action, it is used (generally as the hydrochloride or the hydrochloride hydrate) as a temporary treatment of acute respiratory failure, particularly when superimposed on chronic obstructive pulmonary disease, and of postoperative respiratory depression. It has also been used for treatment of postoperative shivering. (Chemical Entities of Biological Interest Ontology, CHEBI_681848)
Link: http://www.hmdb.ca/metabolites/HMDB14701
